# small GTPase mediated signal transduction (GO:0007264)

Organism: Danio rerio
Source: FishEnrichr library GO Biological Process GeneRIF Predicted zscore
Set type: genes predicted for the term from their co-expression with genes already linked to it

Genes (77):
adgra2, ahi1, ahr2, akap12b, aldh1a2, amotl2a, arf1, asb11, aspm, bmp4, brd2a, casp2, ccdc80, cdh5, cdkl1, cep72, cfap53, daw1, dkc1, dll4, dmrt1, dnaaf4, drc4, dysf, egfl7,
eng, epas1b, erg, fermt2, flt1, flt4, foxj1a, frem1b, gata4, gna12a, heg1, hspg2, id1, ift54, il6st, itga5, kank3, kdr, kdrl, kif17, ldb2a, macf1a, mcamb, mmp15b, msna,
myo1cb, myo1ea, notch1b, nusap1, pip5k1aa, prdm5, ptbp1a, rac1a, rhoua, rnf213a, slc2a10, sox18, sox19a, sox3, sox7, stab2, sycp1, tbx16, tfpi2, tll1, tmem88a, tor1, trpv4, vclb, vrtn,
wee1, wwtr1
